Organism: Xenopus laevis
Source: Alliance of Genome Resources disease annotations
Evidence codes: IEA electronic annotation

Associated genes (2):
- rai1.L (retinoic acid induced 1 L homeolog): implicated via orthology, IEA based on RAI1 (Hsa)
- rai1.S (retinoic acid induced 1 S homeolog): implicated via orthology, IEA based on RAI1 (Hsa)

Disease: Smith-Magenis syndrome
A chromosomal deletion syndrome that is characterized by mild-to-moderate infantile hypotonia, minor skeletal anomalies, prepubertal short stature, brachydactyly, ophthalmologic and otolaryngologic abnormalities, peripheral neuropathy, developmental delay, cognitive impairment, and behavioral abnormalities that has material basis in a 3.7-Mb interstitial deletion in chromosome 17p11.2 or sometimes by mutations in the RAI1 gene in the same region.
Identifier: DOID:0060768
Synonyms: 17p11.2 microdeletion syndrome; 17p11.2 Monosomy; Chromosome 17p11.2 Deletion Syndrome; SMCR; Smith-Magenis syndrome chromosome region; SMS
Parent terms: is a chromosomal deletion syndrome; is a Chronobiology Disorders; is a Multiple Abnormalities
